Organism: Homo sapiens
Source: Harmonizome dataset DisGeNET Gene-Disease Associations
Set type: disease
Association: gene-disease associations curated from genetic association studies
Measurement: genetic association by data aggregation from genome-wide association and other genetic association studies

Genes (13):
AFP ATAD2 CCL2 CCR2 ERBB3 FOLH1 FOXP1 HIF1A PITPNC1 SLC7A10 TP53 TRIP4 VEGFA

Gene set: Secondary Malignant Neoplasm Of Omentum
Link: https://www.disgenet.org/browser/0/1/0/C0346991
